Organism: Mus musculus
Source: Gene Ontology annotations
Aspect: molecular function
Evidence codes: IBA biological aspect of ancestor; IDA direct assay; ISO sequence orthology; ISS sequence or structural similarity

Genes annotated directly (2):
- Slc25a20 (solute carrier family 25 (mitochondrial carnitine/acylcarnitine translocase), member 20): enables, ISS; IBA; ISO; ISO PMID:9399886
- Slc25a29 (solute carrier family 25 (mitochondrial carrier, palmitoylcarnitine transporter), member 29): enables, IDA PMID:12882971

GO term: O-acyl-L-carnitine transmembrane transporter activity
Enables the transfer of O-acyl-L-carnitine from one side of a membrane to the other. O-acyl-L-carnitine is the condensation product of a carboxylic acid and carnitine and is the transport form for a fatty acid crossing the mitochondrial membrane.
Identifier: GO:0015227
Parent terms: is a quaternary ammonium group transmembrane transporter activity
Child terms with annotated genes: carnitine:O-acyl-L-carnitine antiporter activity (1)
